MP_ABNORMAL_PALATE_MORPHOLOGY
Mus musculus, MSigDB 2026.2.Mm, Mammalian Phenotype Ontology

any structural anomaly of the roof of the mouth in vertebrates formed anteriorly by a bony projection of the upper jaw (hard palate) and posteriorly by the fold of connective tissue (soft palate)

Exact source: MP:0003755

Members (327):
Acan, Acvr2a, Adamts3, Adamts6, Adgra2, Alx1, Amt, Anp32b, Ap2b1, Apaf1, Arb2a, Arhgap29, Arid5b, Arl6, Asph, Asxl1, Atp6v0a1, B9d1, Barx1, Bmp7, Bnc2, Bpnt2, Cacna1s, Carm1, Cask,
Casp3, Cc2d2a, Ccn2, Ccp110, Cdk13, Cdk20, Cdkn1c, Cdon, Cep97, Chd7, Chrd, Chrnb1, Chst11, Chuk, Cilk1, Ckap5, Col11a1, Col27a1, Col2a1, Colgalt1, Cplane1, Cramp1, Creb3l2, Crebbp, Crk,
Crkl, Csgalnact1, Csrnp1, Ctnnbip1, Cyp51, Ddx10, Dhcr7, Dhrs3, Disp1, Dlg1, Dlx1, Dlx2, Dlx5, Dlx6, Dnm2, Dnmt3b, Dph1, Dyrk2, Dzip1l, E330023G01Rik, Ece1, Eda, Edn1, Ednra, Ednrb,
Efna5, Efnb1, Efnb2, Egfr, Ermp1, Esrp1, Eya1, Eya4, Fbxo11, Fbxw7, Fgf10, Fgf18, Fgf9, Fgfr1, Fgfr1op2, Fgfr2, Fgfr3, Fign, Flna, Focad, Foxc2, Foxe1, Foxf2, Foxi3, Foxn3,
Fras1, Fst, Fuz, Fzd2, Gab1, Gabrb3, Gad1, Gas1, Gata3, Gbx2, Gdf11, Gjb3, Glce, Gldc, Glg1, Gli2, Gli3, Golgb1, Gpc6, Grb2, Grhl3, Gsc, Gsk3b, Gskip, Haao,
Hacd1, Hand2, Hesx1, Hhat, Hic1, Hoxa2, Hoxa3, Hs2st1, Hspg2, Hyal2, Ift140, Ift172, Ift25, Ift27, Ift56, Ift88, Ihh, Impa1, Inhba, Inpp5e, Irf6, Itgav, Itgb8, Jag2, Jmjd6,
Kat6a, Kcnj13, Kcnj2, Kdelr2, Kdf1, Kif20b, Kif7, Kifbp, Krt14, Krt5, Krt6a, Krt6b, Kynu, Lasp1, Lgr5, Lhx8, Lmna, Loxl3, Lrp2, Lrp6, Lrrc32, Luzp1, Mbd6, Megf8, Memo1,
Meox2, Midn, Mks1, Mmachc, Mn1, Mnt, Msx1, Mybphl, Myh10, Nabp2, Nbea, Ncoa6, Nedd4, Nosip, Nprl3, Nsd2, Ntn1, Nxn, Oca2, Osr2, Otx2, Pak1ip1, Papss2, Pax6, Pax9,
Pbx1, Pcgf3, Pcnt, Pcsk5, Pdgfc, Pdgfra, Pds5a, Pds5b, Pfdn1, Pgap2, Phc1, Pibf1, Pigv, Pitx1, Pitx2, Pkdcc, Plod3, Plxnd1, Pnn, Prdm16, Prickle1, Prrx1, Prtg, Ptch1, Ptov1,
Qrich1, Qsox1, Rab34, Rad23b, Rax, Recql4, Rere, Rfng, Rgl1, Ripk4, Robo1, Ror2, Rpgrip1l, Rpl38, Rspo2, Runx2, Ryk, Ryr1, Sall3, Satb2, Sc5d, Schip1, Sclt1, Sdccag8, Sfn,
Sgpl1, Sh3pxd2a, Shox2, Sim2, Sirt1, Six2, Ski, Skor2, Slc13a4, Slc32a1, Slc35d1, Slc39a9, Slc7a7, Slmap, Smad7, Smoc1, Smoc2, Snai2, Snx3, Sos1, Sostdc1, Sox11, Sox2, Sox5, Sox9,
Sp8, Specc1l, Spry2, St14, Strada, Sufu, Sumo1, Tapt1, Tbc1d32, Tbx1, Tbx10, Tbx2, Tbx22, Tbx3, Tcof1, Tctn2, Tent5c, Tfap2a, Tgds, Tgfb2, Tgfb3, Tgfbr3, Tiparp, Tll1, Tmem107,
Tmem216, Tnrc18, Top2b, Trappc10, Trp53bp2, Trp63, Trps1, Tshz1, Tuba1a, Tulp3, Twist1, Vangl2, Vax1, Vegfa, Wbp11, Wdfy3, Wdpcp, Wdr19, Wiz, Wnt5a, Wnt9b, Wrn, Zeb1, Zfhx4, Zfp950,
Zic3, Zmynd11
